Disease: Fatal infantile hypertonic myofibrillar myopathy
Species: Homo sapiens
Database: Orphanet rare diseases and associated genes
Description: Fatal infantile hypertonic myofibrillar myopathy is a rare, genetic skeletal muscle disease characterized by muscle stiffness and rigidity, hypertonia, weakness, respiratory distress and normal cognition. Patients have persistently elevated creatine kinase and histopathology is typical of myofibrillar myopathy. The manifestation onset follows the short period of normal infantile development and leads to progressive respiratory insufficiency and early death.
Identifier: ORPHA:280553
Parent terms: is a Alpha-crystallinopathy; is a Hypercontractile muscle stiffness syndrome

Associated genes (1):
- CRYAB (crystallin alpha B): disease-causing germline mutation(s), PMID:21337604
